apoptosis reduced WBPhenotype:0000182
Caenorhabditis elegans, WormEnrichr library RNAi Phenotypes WormBase 2018

Set type: genes associated with a phenotype

Genes (219):
inx-14, atp-2, act-4, rpl-19, eif-1, cct-4, eif-3.C, tbg-1, rpl-35, pnk-1, ing-3, eef-1A.1, ccf-1, rpl-10a, rps-17, his-57, rps-3, pbs-1, copz-1, trcs-1, cyk-4, rps-26, his-18, nmy-2, ect-2,
gex-5, nmt-1, sly-1, act-2, unc-32, aps-3, pcf-11, sptf-3, lpin-1, ceh-34, noca-1, dlc-1, met-1, act-3, ucr-1, cdc-25.1, nsf-1, rab-1, rpc-2, orai-1, rpl-23A.2, rps-7, evl-20, fasn-1, puf-11,
eif-3.B, act-1, csn-6, nst-1, rog-1, rpl-21, rab-8, eef-1A.2, ubq-2, rab-11.2, czw-1, rps-27A, csp-1, perm-5, ced-3, his-51, pch-2, E03H4.8, glh-2, Y51H7C.41, act-5, pas-6, Y48G8AL.7, gbf-1, let-70,
cyk-3, ant-1.3, plc-3, eif-3.I, nars-1, eif-2beta, cct-2, noah-2, vtip-1, rps-15, his-21, pes-8, copg-1, rps-5, C32D5.11, sec-5, hsp-1, rpsa-1, grl-10, rpl-13, rpl-15, cogc-4, apc-1, rpl-18, rps-8,
chs-1, lpd-2, T26G10.1, egg-3, puf-3, nhr-112, his-31, vha-14, his-47, pop-1, rpl-31, hsp-90, rpl-26, mup-4, arf-1, pars-1, lin-35, dvc-1, rike-1, T01C3.11, rmd-1, rpl-17, pbs-2, tkr-3, F32D8.5,
uri-1, rei-2, vha-12, ant-1.4, tost-1, eel-1, snap-1, mek-2, nhl-1, C47G2.3, pig-1, egl-1, eif-3.D, rpl-39, mpk-1, chk-1, rps-11, his-65, F26C11.3, cnt-1, pigb-1, rps-10, rab-6.2, bath-44, wdr-5.1,
eef-2, algn-2, his-19, zmp-2, glh-1, apb-1, pbs-5, abl-1, agef-1, hsp-4, copb-2, Y51A2A.4, rps-20, rpl-18A, atln-1, rps-23, his-7, mdt-19, dut-1, rps-9, vps-4, rps-6, rhgf-3, lpd-7, rplp-0,
his-68, ctps-1, let-607, lsm-5, eif-3.E, bub-1, rps-3A, vha-11, rbx-1, T11G6.5, glp-4, his-61, rpm-1, ZC434.4, inx-8, hrdl-1, rpl-6, dars-1, rps-16, spcs-3, snr-5, ant-1.1, rps-19, imb-3, ced-4,
rab-11.1, rps-28, F37C12.14, rps-2, mog-5, Y54G2A.15, F32D8.13, rpl-12, nssp-34, ostb-1, his-33, snr-4, syx-5, gld-3, copa-1, T09B9.1, inx-9, cyc-2.1, snr-7
